Organism: Mus musculus
Source: CellMarker 2.0
Tissue: Brain
Condition: normal

Marker genes (2):
- Syt6 (synaptotagmin VI): experiment (PMID 30886411)
- Six3 (sine oculis-related homeobox 3): experiment (PMID 30886411)

Cell type: Thalamic interneuron, Brain
Papers: Scalable analysis of cell-type composition from single-cell transcriptomics using deep recurrent learning. Nature methods 2019 (PMID 30886411)
